# endothelin signaling pathway

Organism: Rattus norvegicus
Source: Rat Genome Database Pathway Ontology annotations
Evidence codes: IEP expression pattern; IMP mutant phenotype; ISO sequence orthology

Endothelins represent a family of three vasoconstrictor peptides that play a role in several intracellular signaling pathways and have been associated with hypertension, heart failure and myocardial infarction.

Genes annotated directly (6):
- Ednra (endothelin receptor type A): IMP PMID:20409845; ISO from PID
- Nos2 (nitric oxide synthase 2): IEP PMID:16552365
- Edn1 (endothelin 1): ISO from PID; ISO PMID:15124920
- Ece1 (endothelin converting enzyme 1): IMP PMID:15733912
- Nfatc3 (nuclear factor of activated T-cells 3): IMP PMID:15016802
- Ednrb (endothelin receptor type B): IMP PMID:20409845; ISO from PID

Genes annotated directly: ISO from PID (59):
Adcy1, Adcy2, Adcy3, Adcy4, Adcy5, Adcy6, Adcy7, Adcy8, Adcy9, Akt1, Bcar1, Cdc42, Col1a2, Col3a1, Crk, Cysltr1, Cysltr2, Edn2, Edn3, Fos, Gna11, Gna12, Gna14, Gna15, Gnai1,
Gnai2, Gnai3, Gnal, Gnao1, Gnaq, Gnaz, Hras, Jak2, Jun, Map2k1, Map2k2, Mapk1, Mapk14, Mapk3, Mapk8, Mmp1, Pla2g4a, Plcb1, Plcb2, Plcb3, Prkca, Prkcd, Prkce, Prkcg, Prkch,
Prkcq, Ptk2b, Rac1, Raf1, Rhoa, Slc9a1, Slc9a3, Src, Trpc6

Identifier: PW:0000506
Parent terms: is a peptide and protein hormone signaling pathway
